# NCIH1869

Organism: Homo sapiens
Source: Harmonizome dataset CCLE Cell Line Gene Expression Profiles
Set type: cell line
Association: gene-cell line associations by differential expression of gene across cell lines
Measurement: gene expression by microarray

disease: squamous cell carcinoma (lung primary) (Cell Line Ontology, CLO_0008024)

High expression (305):
BRPF3, SNX18, CLDN8, C5orf22, LRRC37A3, FAM228A, DHX29, MTREX, MTMR12, DROSHA, LPCAT1, FCHO2, GOLPH3, ADRB1, LMBRD2, APOL6, HOPX, NSUN2, RAB27B, PTH1R, SLK, ADSS2, DNAJC21, NUP155, MPP7,
SFTPA2, CFAP95, NAPSA, CAPN8, TARS1, RAD1, CCDC6, CPM, ADGRF1, MAS1, TMEM267, CCNO, ESYT2, AHCYL2, ZBTB35, FBXO4, MPZL2, SLC16A9, FASTKD3, SFTA2, SLC6A14, PIM3, NPEPPS, SCGB3A2, SPRR1B,
SLC60A1, MCU, CT83, BRIX1, ARHGAP20, VIPR1, SHISAL1, PTGS2, TSPAN15, MTMR3, TEX9, SETD9, YWHAH, NPTN, NKX2-1-AS1, LOC148709, WDR70, PANK3, RAPH1, TENT4A, CLPTM1L, CLCF1, NDUFS4, TRIP13, MSLN,
FEM1C, ERBIN, LMO3, STEAP4, OSMR, CREG1, MUC1, DNAH5, SUB1, DAOA, SEPTIN4, SLCO4C1, DESI1, BNIPL, SLC38A9, GNA14, APOBEC3A, C1orf116, C17orf78, MBIP, OAT, TMPRSS11E, MB, ARK2N, EVPL,
GOLGA7B, SASS6, IL37, GPBP1, TRIO, NDUFS6, SLC22A31, CPLANE1, SCO2, CH25H, NCEH1, IVL, CLEC7A, KCNV1, GRHL3, STX19, MUC16, NHLRC2, CLINT1, MAN1A2, RIMOC1, ADK, CKB, MICU1, DNAH2,
FABP3, SOAT1, TNFSF15, CD2AP, ZNF622, SPRR3, COXFA4L3, CTSD, SCEL, XKRX, HTR3C, CTNNA1, ROS1, PRR14L, LOC284578, LTA4H, RICTOR, PLAAT4, NADK2, PRKAA1, TAS2R4, MIER3, SACK1A, RNASE1, CYB5A,
RNF141, SPPL2A, DMGDH, TRIP4, ASB15, B3GALNT2, ATOSA, ELF3, BTC, TLCD1, CCDC127, USP54, SPRR1A, BPNT1, TMOD3, GPSM2, HLA-G, GCLC, KIAA0319, DSTNP2, SPTB, LINC01148, PRODH, ICE1, DNTTIP2,
TTC33, RNF213, CEACAM6, MAP3K13, STRIP2, CCT5, HOMER3, USP6NL, NAMPT, CHSY3, STK32A, CSDE1, MRPS30, ATP12A, DUSP10, TCF20, PFKFB2, IGSF3, PACSIN3, SFTA3, CANX, TLR3, LIFR, DNAH14, LOC100507156,
CYP4X1, CCL22, ASCC2, MRPL36, OAS3, TBX22, FBP1, KLRA1P, MAGI3, C5orf34, OR5AK4P, SPECC1L, GCAT, EDNRA, ZFR, ARF6, C1orf226, MAB21L4, CFAP96, RBM47, RCOR1, DGKH, ALKBH8, CRB3, LAMC2,
SLC35F3, NECTIN4, SORBS1, PDIK1L, CFAP44, FLJ32255, TSPAN6, NKX2-1, ATPSCKMT, OR2B3, MAPK13, CYP1A1, BLTP2, ALG10, CNIH4, RPS6KA3, SRD5A1, MGST1, SLC39A4, UQCC2, YOD1, LOC100506431, EREG, SELENOF, COL21A1,
SFR1, GRHL1, CNGA3, G3BP1, GCNT2, CLCC1, PDCD6, BARX2, CCDC68, ADAM21, COX4I2, FKBPL, EXOC3, CASTOR1, ZMPSTE24, CDC42EP1, RUNDC1, SLC35A3, FSTL4, PRAMEF11, CDC6, SP6, BCL2L13, SLC6A3, VSTM2L,
MYO5C, LOC100132356, LOC100130815, C10orf95, SLC39A2, DESI2, NET1, KNCN, PPTC7, CD47, WNT7B, DAPP1, IL36RN, PGM2L1, PPP4R1, TOR1AIP1, GALR2, BRD9, DSC2, TBCC, CRABP2, BCAR3, TNFRSF21, SORT1, SMURF1,
PRR29, ESR1, TONSL, BCL2L15, ILRUN

Low expression (175):
LMBRD1, ALX3, PTDSS2, GFOD2, ZBED5, CARM1, BIN3, SIX6, ELP4, SLC35A1, KLF13, FEZF2, TBPL1, UNC13A, XGY2, PDE6D, PTPN5, KIZ, TMEM230, TRAF6, GXYLT1, ZDHHC13, TERF1, DNAJC24, CERS5,
LPAR4, DGUOK, FHIP1B, WDR54, SERGEF, LOC100507537, DNM2, SRP14, TRAV6, DSPP, HHAT, MOSMO, RLN3, TUT1, IFT52, SNRPB2, RTF2, ARMC12, MARCHF8, RNF114, CCDC25, TTBK2, ZKSCAN2, NCKAP5L, SMG7-AS1,
ASPDH, USP47, LOC286437, WDPCP, PHF20, JMJD7, NREP, ICA1L, TSG101, PCED1A, SSC4D, ZSCAN29, RAE1, GZF1, CDR1, MAP3K4, SMIM26, ABI2, MPLKIP, NDUFAF1, DOK1, FAM120C, NT5C, TBC1D17, C12orf75,
LANCL1, NSMCE3, CCNDBP1, ITGB1BP1, LIPE, ACOT8, PEX3, ETAA1, C11orf58, VPS39, WDCP, RNF25, SHANK2-AS3, SESN1, KYAT1, SLC19A4P, ADD3, ZBTB45, PSMA1, CHD6, SSPOP, ZCCHC3, PCDH11Y, ZNF343, VAPB,
MFAP1, SNHG28, ORMDL1, FES, MRPS26, NOS2, THPO, PPP1R2C, PARP16, CHST1, INTS4P1, TRMT61B, DCTN3, TWF2, SLC2A6, ASB3, CA5A, FBXO44, EHBP1, TSNAXIP1, LOC100270804, CACNA1G, PTPRA, AAR2, CEP68,
TIMM10B, LOC644656, KATNA1, C6orf120, HDDC2, PLPPR1, SBF2, FAM66C, ACTR1B, ZGLP1, GP2, VPS16, FZD9, CRIPT, LOC388780, MAPDA, METTL9, NUDT2, RPUSD2, ZNF275, CSF1R, SOBP, ARL3, UNC119B, ADCYAP1R1,
LOC100288123, GTF2H1, KANK4, SLC12A2, SLITRK4, MTMR9, CCR10, PIDD1, VPS26C, ZIC4, CRLS1, LRRC19, MICAL1, MOB2, GAPDHS, LOC284632, POLR3F, TCFL5, GAPT, ORAI2, AGBL5, PSMF1, MDH1, CAPRIN2, PHLDB1
